GO term: regulation of synapse assembly
Species: Caenorhabditis elegans
Database: Gene Ontology annotations
Description: Any process that modulates the frequency, rate or extent of synapse assembly, the aggregation, arrangement and bonding together of a set of components to form a synapse.
Identifier: GO:0051963
Synonyms: regulation of synapse biogenesis; regulation of synaptogenesis
Parent terms: is a regulation of synapse organization; is a regulation of cell junction assembly
Regulates: regulates synapse assembly
Child terms with annotated genes: regulation of synaptic assembly at neuromuscular junction (20); negative regulation of synapse assembly (3); positive regulation of synapse assembly (16); regulation of presynapse assembly (8)
Aspect: biological process
Evidence codes: IEA electronic annotation; IMP mutant phenotype

Genes annotated directly (4):
- cdk-5 (Cyclin-dependent-like kinase 5): involved in, IEA
- myrf-1 (Myelin regulatory factor homolog 1, N-terminal): involved in, IMP PMID:28441531
- myrf-2 (Myelin regulatory factor homolog 2, N-terminal): involved in, IMP PMID:28441531
- prk-2 (Serine/threonine-protein kinase prk-2): involved in, IMP (has input prk-2; occurs in PLM) PMID:21115607

Complexes and other annotated entities (1):
- myrf-1-myrf-2 complex: involved in, IMP PMID:28441531

Further genes annotated to more specific terms (33):
aex-5, age-1, akt-1, akt-2, atg-9, bli-4, casy-1, cebp-1, clr-1, cyy-1, daf-16, daf-2, daf-28, ddi-1, egl-21, egl-3, fsn-1, gon-1, ins-4, ins-6, kpc-1, lin-7, mak-2, mkk-4, pdk-1,
ppm-2, rpm-1, spc-1, syd-2, unc-104, unc-40, unc-6, vps-35
